GO term: positive regulation of mast cell differentiation
Species: Homo sapiens
Database: Gene Ontology annotations
Description: Any process that increases the rate, frequency or extent of mast cell differentiation, the process in which a relatively unspecialized myeloid precursor cell acquires the specialized features of a mast cell. A mast cell is a cell that is found in almost all tissues containing numerous basophilic granules and capable of releasing large amounts of histamine and heparin upon activation.
Identifier: GO:0060376
Parent terms: is a positive regulation of myeloid leukocyte differentiation; is a regulation of mast cell differentiation
Regulates: positively regulates mast cell differentiation
Aspect: biological process
Evidence codes: IEA electronic annotation

Genes annotated directly (1):
- PLA2G3 (phospholipase A2 group III): involved in, IEA
